Sex Chromosome Aberrations
Homo sapiens, Harmonizome dataset HuGE Navigator Gene-Phenotype Associations

Set type: phenotype
Association: gene-phenotype associations by automated GWAS curation
Measurement: genetic association by text-mining

Genes (10):
- AR (androgen receptor)
- AZF1
- CDY1 (chromodomain Y-linked 1)
- CFTR (CF transmembrane conductance regulator)
- DAZ1 (deleted in azoospermia 1)
- DAZ2 (deleted in azoospermia 2)
- FMR1 (fragile X messenger ribonucleoprotein 1)
- MAOA (monoamine oxidase A)
- MTHFR (methylenetetrahydrofolate reductase)
- NOD2 (nucleotide binding oligomerization domain containing 2)
